Mature cytotoxic T lymphocyte, Thymus
Homo sapiens, CellMarker 2.0

Papers: CD8 + T Lymphocytes: Crucial Players in Sj gren's Syndrome. Frontiers in immunology 2021 (PMID 33584670)
Tissue: Thymus
Condition: normal

Marker genes (2):
- CD45RA: experiment (PMID 33584670)
- B3GAT1 (beta-1,3-glucuronyltransferase 1): reported as CD57; experiment (PMID 33584670)
